NONMMUG020590
Mus musculus, miEAA, NPInter mature

microRNAs (16):
- mmu-miR-149-5p
- mmu-miR-193a-3p
- mmu-miR-193b-3p
- mmu-miR-24-3p
- mmu-miR-296-5p
- mmu-miR-328-3p
- mmu-miR-329-3p
- mmu-miR-362-5p
- mmu-miR-5124b
- mmu-miR-615-3p
- mmu-miR-6361
- mmu-miR-6369
- mmu-miR-6395
- mmu-miR-6410
- mmu-miR-6413
- mmu-miR-744-5p
